# UDP-glucose:glycoprotein glucosyltransferase activity

Organism: Xenopus laevis
Source: Gene Ontology annotations
Aspect: molecular function
Evidence codes: IEA electronic annotation

Catalysis of the addition of UDP-glucose on to asparagine-linked (N-linked) oligosaccharides of the form Man7-9GlcNAc2 on incorrectly folded glycoproteins.

Genes annotated directly (3):
- uggt2.S (UDP-glucose glycoprotein glucosyltransferase 2 S homeolog): enables, IEA
- uggt1.L (UDP-glucose glycoprotein glucosyltransferase 1 L homeolog): enables, IEA
- uggt2.L (UDP-glucose glycoprotein glucosyltransferase 2 L homeolog): enables, IEA

Identifier: GO:0003980
Synonyms: UGGT activity
Parent terms: is a UDP-glucosyltransferase activity
